autosomal dominant intellectual developmental disorder 3
Homo sapiens, Alliance of Genome Resources disease annotations

An autosomal dominant intellectual developmental disorder that has material basis in an autosomal dominant mutation of the CDH15 gene on chromosome 16q24.3.

Identifier: DOID:0070033
Synonyms: autosomal dominant mental retardation 3; autosomal dominant non-syndromic intellectual disability 3; CDH15-RELATED CONDITION; INTELLECTUAL DISABILITY, AUTOSOMAL DOMINANT 3; MRD3
Parent terms: is a autosomal dominant intellectual developmental disorder
Evidence codes: IAGP association of genotype and phenotype

Associated genes (1):
- CDH15 (cadherin 15): implicated, IAGP
